Relations of Homo sapiens SRPX in curated interaction databases, through Pathway Commons

SRPX interacts with ALG3 (IntAct) [PMID 29547901]; CUL3 (IntAct/BioGRID) [PMID 21145461]; KCTD13 (IntAct/BioGRID) [PMID 19615732]; MAP1LC3A (IntAct) [PMID 20562859]; PELO (IntAct/BioGRID) [PMID 20406461]; PLK1 (IntAct/BioGRID) [PMID 19596235]; RNF208 (BioGRID) [PMID 31862882]; SLX4 (IntAct) [PMID 19596235].